PMC8817536-10020 2022 440 MOESM1 ESM.xlsx-In-vivo Ranked DM-Hugo Symbol DMPK
Homo sapiens, Enrichr library Rummagene kinases

Study: PMC8817536
Set type: gene sets mined from supplementary tables of open-access papers
Resource: https://rummagene.com/

Genes (994):
ABCF2, ABCF2-H2BK1, ABHD12B, ABL1, ABLIM1, ABRACL, ACACB, ACADL, ACCSL, ACOT1, ACOT2, ACTL6A, ACTN1, ACTN3, ACTN4, ADAM28, ADAMTS18, ADAMTS9, ADARB2, ADD2, ADGRB1, ADGRB3, ADGRE2, ADGRE5, ADGRL1,
ADRA1A, AEBP2, AFAP1L2, AFF3, AGBL4, AJAP1, AKAP1, AKIRIN1, ALCAM, ALK, ALKBH5, ALX4, AMIGO2, ANGEL2, ANGPT4, ANGPTL4, ANGPTL6, ANKRD46, ANO2, ANO3, ANO5, ANXA1, AP1M1, AP2A1, AP2M1,
AP2S1, APOB, AR, ARFGEF3, ARHGAP1, ARHGAP44, ARHGEF18, ARID1B, ARID2, ARID3A, ARID3C, ARMC5, ARRDC2, ASCL4, ASF1B, ASIC2, ASMT, ASPA, ATG4D, ATIC, ATN1, ATOH8, ATP11A, ATP1A3, ATP2A3,
ATP6V1C2, ATP6V1H, AUTS2, B3GAT1, B4GALT5, BBX, BCAS1, BCL11A, BCL11B, BCL2L1, BDNF, BICDL1, BMP7, BPIFA2, BRD1, BRMS1, BSPH1, BSX, BTG1, BTN1A1, C2CD4B, CA10, CACNA1A, CACNA2D2, CADM2,
CADM4, CADPS, CALN1, CAMK2N1, CAMLG, CAMTA1, CANX, CAPRIN1, CARHSP1, CARM1, CARNMT1, CASZ1, CATSPERD, CBLN4, CBX4, CCDC159, CCDC38, CCDC39, CCDC42, CD300A, CD40, CD55, CD6, CD82, CDH12,
CDH13, CDH18, CDH22, CDH3, CDK12, CDK5RAP2, CECR2, CELF5, CEP164, CEP170B, CEP295, CERS4, CFAP263, CFAP43, CFAP77, CGAS, CHD6, CHRM3, CHRM4, CHRNE, CHST8, CIB4, CIBAR2, CIC, CLCF1,
CLCN1, CLEC11A, CLIC5, CMAS, CMYA5, CNN1, CNOT6, CNTN3, CNTN5, CNTNAP2, CNTNAP5, COBL, COIL, COL14A1, COL16A1, COL20A1, COL22A1, COL4A4, COL5A3, COMMD4, COMP, COQ6, COTL1, COX20, COX4I1,
CPLX1, CPLX2, CPT1A, CPXM1, CRB3, CREB3L3, CRKL, CRLF1, CRPPA, CRTC2, CSNK1A1, CSNK2A1, CSNK2A3, CTBP2, CTCFL, CTNNA2, CTNNA3, CTSF, CTTNBP2NL, CTU1, CUX2, CWH43, CYB5R3, CYP4B1, CYP4F22,
CYRIA, CYSLTR2, CYTH2, DAB1, DACH1, DACT2, DACT3, DAO, DBP, DCAF7, DCBLD2, DCDC2, DCDC2C, DCP2, DDB2, DDX20, DDX23, DDX24, DDX39A, DDX6, DECR1, DEFA5, DEGS2, DENND6A, DENR,
DHDDS, DHPS, DHX32, DIP2A, DLGAP1, DLGAP4, DLK2, DMAC1, DMRT2, DNAH12, DNAH17, DNAH9, DNAI1, DNAI2, DNAJC12, DNAJC6, DNASE2, DNM1, DOCK6, DOK5, DPP6, DPPA5, DRD1, DRD5, DRG2,
DSCAM, DTNBP1, E2F3, EBF3, ECT2, EEPD1, EFNA5, EFNB1, EIF2B4, EIF3G, EIF3I, EIF4EBP2, EIF5, ELAC2, EMC10, ENAH, ENPP7, EOGT, EPHA10, EPHA3, EPHA4, EPHA8, EPHB1, ERCC1, ESRRB,
ETFA, ETV2, EVI5, FA2H, FADS3, FAM110A, FAM131C, FAM133A, FAM133B, FAM220A, FAM220BP, FAM222A, FAM234A, FAM32A, FAM90A1, FAM90A10, FAM90A12, FAM90A13, FAM90A14, FAM90A15, FAM90A16, FAM90A17, FAM90A18, FAM90A19, FAM90A20,
FAM90A22, FAM90A23, FAM90A24, FAM90A26, FAM90A27P, FAM90A2P, FAM90A5, FAM90A7, FAM90A8, FAM90A9, FANCA, FANK1, FAS, FAT3, FBRSL1, FBXL8, FBXO21, FBXO33, FBXW4, FGD2, FGF22, FGF3, FGFR2, FH, FKBP2,
FKBPL, FLOT2, FLRT2, FLT4, FLVCR2, FOXC2, FOXD2, FOXF2, FOXG1, FOXI1, FOXI2, FOXK1, FOXO6, FSCB, FST, FSTL4, FTL, FYCO1, GABBR1, GABBR2, GABRA5, GABRD, GABRG1, GABRG2, GALNTL5,
GAS2, GAS7, GATA5, GBE1, GBP4, GBP7, GCN1, GFRA2, GLRX, GLRX3, GLT1D1, GPC1, GPIHBP1, GPR12, GPR26, GPRIN2, GPX1, GRAMD1A, GRHL1, GRHL2, GRIK4, GRIK5, GRK3, GRM7, GSC,
GSTP1, H2BC13, HACE1, HADH, HAUS1, HDAC4, HDGFL1, HEBP2, HES1, HGH1, HJURP, HNRNPH1, HPSE2, HS3ST3B1, HS6ST1, HS6ST2, HS6ST3, HTR1A, HYI, ICE1, ID3, IDS, IER2, IER5L, IFNL1,
IFNL2, IFNL3, IGFBP5, IL12RB1, IL27RA, ILF3, INHBC, INSR, INTS4, IQGAP1, IQSEC1, IRF3, IRX1, IRX4, IRX6, ITGB7, IVD, KBTBD8, KCNA7, KCNB1, KCNH2, KCNIP3, KCNJ12, KCNJ18, KCNK9,
KCNN1, KCTD15, KDM2A, KDM2B, KIF2B, KIF4A, KIF4B, KLF9, KLHL14, KLHL29, KLK14, KLK6, KLRG2, KMT2A, KMT2E, KPNA2, KPNA6, KRCC1, KSR2, LAIR1, LAIR2, LAPTM4A, LARGE1, LAT, LBHD2,
LCN12, LDB2, LDLR, LDLRAD4, LEMD3, LENG9, LGALSL, LHFPL3, LHX2, LIFR, LRFN2, LRIF1, LRRC30, LRRC4C, LRRC75A, LRTM1, LSM14A, LTBP1, LTBP4, LY6H, LYL1, MACF1, MADCAM1, MANF, MAP1S,
MAP2K4, MAPK8IP3, MAPKAPK3, MAST1, MATCAP1, MATN1, MAX, MDGA2, MDK, MED18, MED26, MED28, MEGF10, MEIOSIN, METRNL, MITD1, MKRN2, MLC1, MLH3, MLLT6, MMRN2, MOCS3, MPPED2, MRFAP1, MRFAP1L1,
MROH7, MRPL49, MRPS18A, MSI1, MSX1, MTRR, MUC16, MYB, MYCN, MYH14, MYL3, MYO1C, MYOF, MYT1, MYT1L, MZF1, NAA30, NAGS, NCAN, NCAPG2, NCF4, NCR1, NDE1, NDUFAF6, NECAB2,
NECTIN1, NEDD1, NEK4, NELL1, NEXMIF, NFIA, NFIX, NFXL1, NGEF, NKX1-1, NLGN1, NLRP2, NLRP7, NOCT, NOL4L, NOS1, NOTCH3, NOTO, NOVA1, NOX4, NPAS3, NPEPL1, NPRL3, NPVF, NRG3,
NRXN1, NRXN3, NSMCE3, NTF3, NTM, NTN1, NTN4, NTSR2, NUMA1, NUP155, NUP210, NUP42, NUP62, NUTM2A, NUTM2B, NUTM2D, NUTM2E, NUTM2F, NUTM2G, NWD1, NXNL1, NXPE4, ODAD1, ODF2, OGFR,
OLFML2A, OPA1, OPCML, OR10H1, OR10H2, OR10H5, OR13A1, OR2AT4, OR4C12, OR5A2, OR7A2P, OR8K5, OR9I1, ORMDL3, PABPC1, PABPC3, PADI4, PAFAH2, PAH, PAK2, PAPOLA, PARP10, PARVB, PAX2, PAX7,
PBX1, PBX2, PCDH11X, PCDH11Y, PCDHGC3, PCNX1, PCNX2, PCSK2, PCSK7, PDE4A, PDE4C, PDS5A, PEBP1, PERM1, PFKFB2, PFKFB3, PFKP, PGBD5, PGPEP1, PHACTR3, PHLDA1, PIEZO2, PIGV, PIK3R3, PKD1L1,
PLAA, PLAC9, PLD4, PLG, PLIN5, PLK1, PLTP, PNMA8A, PNMA8B, PNOC, PNPLA1, PNPLA6, POLR2A, POLR3A, POM121L12, PPFIA3, PPL, PPP1R18, PPP2R2D, PPP2R5D, PPP2R5E, PRCD, PRDM7, PRDM9, PREX2,
PRKAB1, PRKD1, PRMT1, PROX1, PRR32, PRRC2B, PRRG2, PSAP, PSMB7, PSME3IP1, PTBP1, PTCHD1, PTDSS2, PTGES3, PTGIS, PTPRD, PTPRN2, PTPRT, PUM3, PYGL, QKI, RAB27A, RAB31, RABAC1, RAC1,
RAI14, RANBP2, RASAL2, RASGEF1B, RASSF2, RBBP6, RBFOX1, RBFOX3, RBL2, RBM14, RBM14-RBM4, REG3G, REN, RERE, RETREG1, RFX2, RFX4, RGMA, RGS17, RHEB, RIMS4, RING1, RIPOR3, RIT2, RMDN2,
RNASEH2C, RNF121, RNF122, RNF157, RNF212, RNF212B, RNF8, RPH3A, RPL38, RPL8, RPP25, RPS10, RPS21, RPS23, RPS28, RPS29, RRAGC, RRP36, RRP7A, RRP7BP, RUNX1T1, RYR3, S1PR1, SAC3D1, SACK1A,
SALL4, SC5D, SCN1B, SCT, SCUBE3, SDHAF1, SEC14L3, SEC23A, SEL1L3, SELENOP, SELENOV, SERPING1, SERTAD1, SFMBT1, SFTPA1, SFTPA2, SH2D4B, SH3YL1, SHISA5, SHISA9, SHOX2, SHQ1, SHTN1, SIGIRR, SIK3,
SIN3B, SIRPA, SIRT4, SIX1, SIX4, SLC15A4, SLC17A6, SLC1A3, SLC22A12, SLC22A17, SLC22A8, SLC25A30, SLC29A1, SLC29A2, SLC30A7, SLC34A2, SLC35F4, SLC35G3, SLC35G4, SLC35G5, SLC35G6, SLC36A4, SLC38A8, SLC47A1, SLC47A2,
SLC5A5, SLC6A13, SLC8A2, SLC8A3, SLC9A3, SLFN12, SLFN12L, SMAD4, SMARCA1, SMARCA2, SMARCC1, SMARCE1, SMIM26, SMOC2, SMYD1, SNRPB, SNRPN, SNTB1, SNURF, SOCS2, SOCS4, SORCS1, SORCS2, SORL1, SOST,
SOX17, SPATA31A1, SPATA31A3, SPATA31A5, SPATA31A6, SPATA31A7, SPATA31C1, SPATA31C2, SPATA31E1, SPHK1, SPIN1, SPTLC1, SPZ1, SRC, SRPRA, SRRM2, SRRM3, SRRM4, SRSF6, SSBP4, SSU72, ST18, ST8SIA5, STK32B, STMN3,
STON2, STX6, STX7, STXBP6, SUDS3, SULF2, SULT2A1, SUSD2, SYN2, SYT12, SYT4, SYT5, TAF1D, TAF2, TAF4, TAFA1, TASOR2, TBC1D1, TBX3, TBXAS1, TCERG1L, TCF23, TCF7L2, TCOF1, TCTN1,
TENM4, TF, TFAP2A, TFAP2B, TFAP2C, TGM2, TIMM22, TJP2, TK2, TLCD2, TMC7, TMED10, TMEM114, TMEM120B, TMEM132B, TMEM132D, TMEM150B, TMEM163, TMEM168, TMEM200C, TMEM220, TMEM233, TMEM242, TMEM72, TMEM74,
TMPRSS2, TMPRSS4, TMPRSS9, TNNC2, TNNT2, TOMM6, TOR2A, TPD52L2, TPM1, TPM3, TPM4, TPO, TPTE, TPTE2, TRIM47, TRPC7, TRPM4, TRPM8, TSGA13, TSHZ2, TSN, TTC33, TTYH1, TTYH3, TUNAR,
TUT7, TXK, TXN2, UBAP1, UBE2J1, UBL3, UBP1, UBXN7, UCHL3, UNC5D, UNKL, UQCRB, USP15, USP31, UXS1, VANGL2, VAV2, VDAC2, VPS37D, VRTN, VWCE, WBP1, WDR36, WDR53, WFDC1,
WIPI1, WNT3, WSB2, WSCD2, WTIP, WWOX, XKR8, XPNPEP1, XRCC2, YJU2B, YWHAE, ZBTB16, ZBTB22, ZBTB46, ZBTB8B, ZCCHC4, ZDHHC4, ZFAND3, ZFAT, ZFHX3, ZFP3, ZFTA, ZFYVE28, ZNF107, ZNF112,
ZNF117, ZNF124, ZNF136, ZNF160, ZNF208, ZNF333, ZNF347, ZNF354C, ZNF407, ZNF423, ZNF444, ZNF467, ZNF490, ZNF536, ZNF579, ZNF583, ZNF595, ZNF664, ZNF665, ZNF670, ZNF691, ZNF7, ZNF706, ZNF708, ZNF716,
ZNF718, ZNF726, ZNF728, ZNF729, ZNF732, ZNF76, ZNF880, ZNF90, ZNF91, ZNF99, ZNG1A, ZNG1B, ZNG1C, ZNG1E, ZNG1F, ZP2, ZSCAN12, ZSCAN18, ZSWIM4
